microRNA set: GACUACC
Species: Mus musculus
Database: miEAA, miRBase Seed family mature

microRNAs (1):
- mmu-miR-7076-3p
